Organism: Mus musculus
Source: miEAA, GO Annotations indirect mature

microRNAs (38):
- mmu-miR-1187
- mmu-miR-128-3p
- mmu-miR-155-5p
- mmu-miR-15a-5p
- mmu-miR-16-5p
- mmu-miR-181a-5p
- mmu-miR-188-5p
- mmu-miR-1904
- mmu-miR-1906
- mmu-miR-195a-5p
- mmu-miR-204-5p
- mmu-miR-210-3p
- mmu-miR-27a-3p
- mmu-miR-27b-3p
- mmu-miR-3067-5p
- mmu-miR-3098-3p
- mmu-miR-3105-3p
- mmu-miR-340-5p
- mmu-miR-344d-3p
- mmu-miR-344e-3p
- mmu-miR-34a-5p
- mmu-miR-370-3p
- mmu-miR-410-3p
- mmu-miR-429-3p
- mmu-miR-449a-5p
- mmu-miR-466a-5p
- mmu-miR-466d-5p
- mmu-miR-466e-5p
- mmu-miR-466i-5p
- mmu-miR-466k
- mmu-miR-466l-5p
- mmu-miR-466p-5p
- mmu-miR-497a-5p
- mmu-miR-503-5p
- mmu-miR-666-3p
- mmu-miR-703
- mmu-miR-875-3p
- mmu-miR-99b-5p

microRNA set: positive regulation of neuron maturation (GO:0014042)
